Gene list: sex determination (GO:0007530)
Species: Drosophila melanogaster
Database: FlyEnrichr library GO Biological Process GeneRIF Predicted zscore
Set type: genes predicted for the term from their co-expression with genes already linked to it

Genes (21):
Rap1, Syx1A, robo1, Pabp2, sd, Prosap, Lam, Asx, Src42A, Nup214, Vav, tsh, Spc105R, flfl, tara, CkIIbeta, Axn, AP-2alpha, aop, Wnt5, Vang
